Phenotype: decreased incidence of induced tumors
Species: Mus musculus
Database: Mouse Genome Informatics, Mammalian Phenotype annotations of single-gene genotypes
Description: reduced frequency of tumor incidence induced by a carcinogen, mutagen or virus
Identifier: MP:0002053
Synonyms: decreased incidence of induced tumours; reduced incidence of induced tumors; reduced incidence of induced tumours
Parent terms: is a decreased tumor incidence; is a abnormal incidence of induced tumors
Child terms with annotated genes: decreased incidence of tumors by chemical induction (91); decreased incidence of tumors by ionizing radiation induction (2); decreased incidence of tumors by UV induction (1); decreased tumor incidence following infection (3)

Genes whose perturbation gives this phenotype (15):
- Eif2s2 (eukaryotic translation initiation factor 2 subunit 2 beta): Eif2s2<Gt(XH413)Byg>/Eif2s2<+> PMID:19168544
- Cebpb (CCAAT/enhancer binding protein beta): Cebpb<tm1Pfj>/Cebpb<tm1Pfj> PMID:11756662
- Pgr (progesterone receptor): Pgr<tm1Bwo>/Pgr<tm1Bwo> PMID:14667968
- Klk6 (kallikrein related-peptidase 6): Klk6<tm1Gsot>/Klk6<tm1Gsot> PMID:30137206; Klk6<tm1Gsot>/Klk6<+> PMID:30137206
- Krt10 (keratin 10): Krt10<tm2Tmm>/Krt10<tm2Tmm> PMID:15482487
- H2-Ob (histocompatibility 2, O region beta locus): H2-Ob<vic1>/H2-Ob<vic1> PMID:10684291
- Lrig2 (leucine-rich repeats and immunoglobulin-like domains 2): Lrig2<tm1.1Hhed>/Lrig2<tm1.1Hhed> PMID:24023893
- a (nonagouti): A<y>/A<w> PMID:19168544
- Ighg2c (immunoglobulin heavy constant gamma 2C): Ighg2c<em1Wliu>/Ighg2c<em1Wliu> PMID:35133976
- Cyp2c23 (cytochrome P450, family 2, subfamily c, polypeptide 23): Cyp2c23<Gt(OST85045)Lex>/Cyp2c23<Gt(OST85045)Lex> PMID:20178979
- Cd151 (CD151 antigen): Cd151<tm1Mhe>/Cd151<tm1Mhe> PMID:17023588
- Terc (telomerase RNA component): Terc<tm1Rdp>/Terc<tm1Rdp> PMID:11809709
- Ct55 (cancer/testis antigen 55): Ct55<em1Xdzg>/Ct55<em1Xdzg> PMID:30944312
- Ccng1 (cyclin G1): Ccng1<tm1Sst>/Ccng1<tm1Sst> PMID:12668979
- Il6 (interleukin 6): Il6<tm1Poli>/Il6<tm1Poli> PMID:9284817

Further genes annotated to more specific terms (92):
Afp Agtr2 Ahrr Ar Arl6ip5 Brca2 Cacfd1 Camk2g Ccl2 Cd34 Cd96 Cda Cdiptos Cdkn1a Cdkn1b Cdkn2a Chd1l Cops6 Cyp1a2 Cyp1b1 Cyp2e1 Dancr Dek Dnajc27 Endov
Ephx1 Fgf22 Foxn1 Fxyd5 Fzr1 Gata6os Hcst Hipk1 Hras Ier3 Il10 Il12b Il1r1 Il23a Il6ra Itgb1 Kdm4c Lonp1 Loxl2 Lypd3 Mapkapk2 Mgat3 Mif Mir21a Mir301
Mki67 Mmp11 Mmp19 Mpg Mtdh Muc4 Myd88 Ncapd2 Neu3 Pgc Pik3ca Pla2g4a Plce1 Prdx1 Ptger1 Ptger2 Ptger4 Ptgs2 Ptp4a3 Ptprj Pvr Ralgds Retnlb Ripk2 Rnf128
Serpinb9b Skil Spp1 Stag1 Strap Tert Tiam1 Tlr4 Tnf Tnfaip8l3 Tnik Trem1 Trim27 Trp53 Usp4 Zfp280c Zfp746
